# KCNK12 IDG ionchannel ARCHS4 coexpression

Organism: Homo sapiens
Source: Enrichr library ARCHS4 IDG Coexp
Set type: genes whose expression correlates most with the named gene across public RNA-seq samples
Resource: http://amp.pharm.mssm.edu/archs4

Genes (299):
ABCA2, AC023283.1, ADAM11, ADAM22, ADCY1, ADGRB2, ADGRL1, ADORA1, AFF3, AGAP2, AGAP9, AJAP1, AK5, ANKRD24, AP000705.8, APBA1, APLP1, ARHGDIG, ARHGEF25, ASPNAT, ATP1A3, ATP1B2, ATP2B2, ATP2B3, B3GAT1,
BMS1P8, BRSK1, BRSK2, BSN, CA11, CABP1, CACNG3, CACNG7, CADM2, CADM3, CALM1, CALM3, CALN1, CAMK2A, CAMK2B, CAMKK2, CASKIN1, CBLN1, CBLN3, CCK, CCKBR, CDH22, CDK5R2, CEND1, CER1,
CERS1, CHD5, CHN1, CHRM1, CLIP3, CLSTN1, CLSTN3, CLVS2, CNTNAP1, CPLX1, CPLX2, CRIPAK, CRTC1, CYP26A1, DDN, DIRAS1, DIRAS2, DLG4, DLGAP1, DLGAP3, DNAJC6, DNM1, DOCK3, DYNC1I1, ELFN2,
FAIM2, FAM131B, FAM163B, FAM27D1, FAR2P4, FBXO2, FBXO41, FBXO44, FGF17, FN3K, FRMPD4, FZD5, GAB1, GABBR1, GABRA1, GABRA6, GABRD, GALNT17, GAS7, GDI1, GNAO1, GNG7, GPC4, GPR37L1, GPRC5B,
GRAMD1B, GRIN1, GRIN2A, GRIN2C, GRM4, GSC, H1-12P, HAPLN4, HCN2, HPCA, HPCAL4, HRH3, HSF4, HSPD1P11, IDS, IL40, INPP5F, IQSEC2, IQSEC3, JPH3, JPH4, KCNA1, KCNA2, KCNC1, KCNH3,
KCNJ4, KCNJ9, KCNQ2, KCNS1, KCNT1, KIAA0513, KIF1A, KIF25, KIF3C, KIF5A, KLC2, KNDC1, LEFTY1, LEFTY2, LGI3, LMTK1, LMTK3, LONRF2, LRTM2, LSM2, LYNX1, MAG, MAP1A, MAP3K10, MAPK8IP1,
MAPK8IP2, MAPK8IP3, MAPKAP1, MAPRE3, MAPT, MBP, MCF2L, MGAT5B, MGRN1, MINDY4, MPPED1, MRPL42P4, MTND3P22, MTURN, NAP1L2, NAPB, NCDN, NCS1, NDRG2, NDRG4, NGEF, NMNAT2, NPTX1, NPTXR, NQO2,
NRGN, NRXN2, NXPH3, NYAP1, OLFM1, OPCML, PACSIN1, PALM, PANX2, PAQR6, PCDHGC5, PDZD4, PHF24, PHYHIP, PI4KA, PITPNM3, PKD1, PLEKHB1, PNMA8B, PPFIA4, PPP2R2C, PPP3R1, PRKAR1B, PRKCE, PRKCG,
PRKCZ, PRR35, PRRT1, PRRT2, PSD, PSD3, PTGDS, RAB11FIP4, RAB3A, RAB6B, RAPGEF4, RAPGEF5, RASGRF1, RBFOX1, RBFOX3, RGSL1, RIMS3, RIMS4, RP11-122L4.2, RP11-430H12.2, RP11-755J8.1, RP11-795F19.5, RP5-1187M17.10, RPH3A, RUNDC3A,
SCAMP5, SCN1B, SCN2A, SCN2B, SCN8A, SEC14L5, SEPTIN14P2, SEPTIN4, SEPTIN5, SGSM2, SH3GL2, SHANK1, SHC3, SLC12A5, SLC17A7, SLC22A17, SLC22A31, SLC25A23, SLC2A3, SLC6A17, SLC6A7, SLC8A2, SMG1P7, SMIM10L2A, SNAP25,
SNAP91, SNCB, SNPH, SPTBN2, SPTBN4, SRCIN1, ST8SIA6, STMN3, STX1B, STXBP1, SULT4A1, SV2A, SV2B, SYN1, SYN2, SYNGR1, SYNGR3, SYNJ1, SYP, SYT1, SYT2, TAFA5, TBC1D7, TDH, TEF,
TGM7, THOC1, THRA, TIAM1, TMEM130, TMEM151A, TMEM151B, TMEM59L, TMOD2, TPPP, TTBK1, TUBB4A, TYRO3, UNC13A, UNC5A, VAMP2, VSNL1, VXN, WASH3P, YWHAG, YWHAH, ZBTB18, ZNF275, ZNF365
